Candidatus Koribacter versatilis Ellin345: curated Gene Ontology annotations
Source: UniProt-GOA
Evidence codes: ISS sequence or structural similarity

glycerol kinase activity (molecular function, GO:0004370)
- glpK (Glycerol kinase): enables, ISS

cell redox homeostasis (biological process, GO:0045454)
- Acid345_1880 (Bacilliredoxin Acid345_1880): involved in, ISS

glycerol metabolic process (biological process, GO:0006071)
- glpK: involved in, ISS
